GO term: skeletal system development
Species: Xenopus laevis
Database: Gene Ontology annotations
Description: The process whose specific outcome is the progression of the skeleton over time, from its formation to the mature structure. The skeleton is the bony framework of the body in vertebrates (endoskeleton) or the hard outer envelope of insects (exoskeleton or dermoskeleton).
Identifier: GO:0001501
Synonyms: skeletal development
Parent terms: is a system development; is a animal gross anatomical part developmental process
Child terms with annotated genes: skeletal system morphogenesis (7); embryonic skeletal system development (7); cartilage development (18); bone development (10)
Aspect: biological process
Evidence codes: IEA electronic annotation

Genes annotated directly: acts upstream of or within, IEA (8):
bmp7.L, bmp7.S, fgfr2.L, fgfr2.S, nkx3-2.L, nkx3-2.S, pkdcc.2.L, pkdcc.2.S

Further genes annotated to more specific terms (27):
irx5.L, sulf1.L, fgf9.S, sulf1.S, sulf2.S, tsku.L, bglap2.S, nog.L, sox9.S, ankrd11.S, ddrgk1.L, tsku.S, bglap.S, snorc.S, mmp13l.L, ankrd11.L, nog4.S, ctnnb1.L, nog4.L, nog2.L, sox9.L, sulf2.L, nog2.S, creb3l2.L, mustn1.L,
lhx1.L, nog.S
